Compound: WAY-301905
Species: Homo sapiens
Database: Probes & Drugs

Targets (4):
- ALDH1A1 (aldehyde dehydrogenase 1 family member A1): biochemical pActivity 4.95
- FFP: biochemical pActivity 4.4
- MAPT (microtubule associated protein tau): biochemical pActivity 4.47
- TGR: biochemical pActivity 5.65
